Exhausted T(Tex) cell, Oral cavity, Oral Squamous Cell Carcinoma
Homo sapiens, CellMarker 2.0

Cell Ontology: CL:0011025
Papers: Single-Cell Profiling Reveals Heterogeneity of Primary and Lymph Node Metastatic Tumors and Immune Cell Populations and Discovers Important Prognostic Significance of CCDC51 in Oral Squamous Cell Carcinoma. Frontiers in immunology 2022 (PMID 35401551)
Tissue: Oral cavity
Condition: Oral Squamous Cell Carcinoma

Marker genes (6):
- CTLA4 (cytotoxic T-lymphocyte associated protein 4): experiment (PMID 35401551)
- HAVCR2 (hepatitis A virus cellular receptor 2): experiment (PMID 35401551)
- LAG3 (lymphocyte activating 3): experiment (PMID 35401551)
- LAYN (layilin): experiment (PMID 35401551)
- PDCD1 (programmed cell death 1): experiment (PMID 35401551)
- TIGIT (T cell immunoreceptor with Ig and ITIM domains): experiment (PMID 35401551)
